GO term: lysosomal transport
Species: Sus scrofa
Database: Gene Ontology annotations
Description: The directed movement of substances into, out of or within a lysosome.
Identifier: GO:0007041
Parent terms: is a vacuolar transport
Child terms with annotated genes: protein targeting to lysosome (17); endosome to lysosome transport (29); lysosome to ER cholesterol transport (4); Golgi to lysosome transport (11); mitochondrion to lysosome vesicle-mediated transport (2); zinc ion import into lysosome (2); purine nucleotide import into lysosome (1); transmembrane transport from lysosomal lumen to cytosol (2); late endosome to lysosome transport (10)
Aspect: biological process
Evidence codes: IBA biological aspect of ancestor; IEA electronic annotation; ISS sequence or structural similarity

Genes annotated directly (5):
- HSPA1A (heat shock protein family A (Hsp70) member 1A): involved in, ISS
- NPC1 (NPC intracellular cholesterol transporter 1): involved in, ISS
- PSAP (prosaposin): involved in, IEA; ISS
- TMEM106B (transmembrane protein 106B): involved in, IBA
- VPS52 (VPS52 subunit of GARP complex): involved in, IBA

Genes annotated directly: involved in, IEA (9):
AP3D1, ATP13A2, IGF2R, LYSET, M6PR, NEDD4, PCSK9, STBD1, VPS53

Further genes annotated to more specific terms (65):
- SLC45A1 (solute carrier family 45 member 1)
- HOOK2 (hook microtubule tethering protein 2)
- FHIP1B (FHF complex subunit HOOK interacting protein 1B)
- SLC30A2 (solute carrier family 30 member 2)
- RUFY4 (RUN and FYVE domain containing 4)
- SNAPIN (SNAP associated protein)
- CHMP6 (charged multivesicular body protein 6)
- VPS4A (vacuolar protein sorting 4 homolog A)
- GPRASP1 (G protein-coupled receptor associated sorting protein 1)
- RBSN (rabenosyn, RAB effector)
- MGRN1 (mahogunin ring finger 1)
- VPS4B (vacuolar protein sorting 4 homolog B)
- GCC2 (GRIP and coiled-coil domain containing 2)
- VAMP7 (vesicle associated membrane protein 7)
- PINK1 (PTEN induced kinase 1)
- CCDC91 (coiled-coil domain containing 91)
- MVB12A (multivesicular body subunit 12A)
- EPG5 (ectopic P-granules 5 autophagy tethering factor)
- VPS18 (VPS18 core subunit of CORVET and HOPS complexes)
- VPS16 (VPS16 core subunit of CORVET and HOPS complexes)
- DCTN1 (dynactin subunit 1)
- GAK (cyclin G associated kinase)
- DTX3L (deltex E3 ubiquitin ligase 3L)
- LAMP2 (lysosomal associated membrane protein 2)
- VCP (valosin containing protein)
- HSPA8 (heat shock protein family A (Hsp70) member 8)
- OSBPL1A (oxysterol binding protein like 1A)
- VIPAS39 (VPS33B interacting protein, apical-basolateral polarity regulator, spe-39 homolog)
- MTM1 (myotubularin 1)
- ARL8A (ADP ribosylation factor like GTPase 8A)
- RAB32 (RAB32, member RAS oncogene family)
- PLEKHF2 (pleckstrin homology and FYVE domain containing 2)
- AP4M1 (adaptor related protein complex 4 subunit mu 1)
- RAB7B (RAB7B, member RAS oncogene family)
- LAPTM5 (lysosomal protein transmembrane 5)
- SCARB2 (scavenger receptor class B member 2)
- PLEKHM1 (pleckstrin homology and RUN domain containing M1)
- RILP (Rab interacting lysosomal protein)
- AKTIP (AKT interacting protein)
- ZFYVE16 (zinc finger FYVE-type containing 16)
- ARL8B (ADP ribosylation factor like GTPase 8B)
- TRAK1 (trafficking kinesin protein 1)
- CLU (clusterin)
- BECN2 (beclin 2)
- UBXN6 (UBX domain protein 6)
- CHMP5 (charged multivesicular body protein 5)
- CHMP1A (charged multivesicular body protein 1A)
- SNX16 (sorting nexin 16)
- GGA3 (golgi associated, gamma adaptin ear containing, ARF binding protein 3)
- MFSD1 (major facilitator superfamily domain containing 1)
- DENND3 (DENN domain containing 3)
- CHMP4A (charged multivesicular body protein 4A)
- BIN1 (bridging integrator 1)
- AP1G1 (adaptor related protein complex 1 subunit gamma 1)
- SLC17A9 (solute carrier family 17 member 9)
- CLN3 (CLN3 lysosomal/endosomal transmembrane protein, battenin)
- LAMP1 (lysosomal associated membrane protein 1)
- VPS35 (VPS35 retromer complex component)
- ANKFY1 (ankyrin repeat and FYVE domain containing 1)
- CHMP2B (charged multivesicular body protein 2B)
- VPS54 (VPS54 subunit of GARP complex)
- SCYL2 (SCY1 like pseudokinase 2)
- GNPTAB (N-acetylglucosamine-1-phosphate transferase subunits alpha and beta)
- TPCN2 (two pore segment channel 2)
- CHMP2A (charged multivesicular body protein 2A)
